# ZNF580 (zinc finger protein 580)

Organism: Homo sapiens
Source: ChEA3 tissue library, lung
Content: genes co-expressed with the factor in samples of this tissue

Co-expressed genes (300):
SLC4A1APP1, BNIP3P1, ANKRD23, HSPE1P27, PIWIL2, MAGEB3, NDST4, MRPS5, RPL7AP10, SSX7, ERVMER34-1, RP11-257K9.8, SEMA5A, TMED5, RPL9P28, CTD-2014N11.1, CD160, AC093698.1, HNRNPA1P3, NUCLEOLINP1, DNAJC27, AC004129.9, ZNF774, METTL15, TUSC3,
SCAMP1, GPX6, KLHL32, KLHL42, RP11-627K11.1, PCYOX1, CDIN1, NEK2, RPSA2, BRCC3, PKD2L2, GOLIM4, LRRN3, RNF222, RPUSD2, AC012454.4, LRRC43, HBD, PTPN23, RPL35P5, ZNF530, TTPA, RP5-1198O20.5, RGR, CTD-2290C23.2,
RP11-33O4.2, CATIP, DND1, SNAPC5, FAM133DP, RIC3, PTAR1, GLRA3, RNF7, MTCO1P2, PTN, KRABD5, COPZ2, ZRSR2, EIF5P1, RPL15P3, CFAP300, ODCP, CSK, RP5-961K14.2, PSG6, GPATCH8, TMEM126B, TXNRD2, DMKN,
EHHADH, BCRP2, GSDMB, IGHVII-20-3, AC069542.1, ODR4, FAM27D1, MTCO1P25, ESYT3, PCGF1, ZYG11B, RP11-44F14.1, SMAGP, RPL24P2, TYW2, ZNF202, TBCCD1, AC007192.4, NDUFV1, RP11-475C16.1, RELA, PIGK, DUXAP7, EMC2, SSX1,
TCERG1L, RBM48, GRIA3, MAN1C1, RP11-254G11.1, RP11-730A19.5, TAF3, RP11-294O2.1, IAH1, ACSL6, AC019109.1, ABHD14A, MTND1P10, VWC2, CD200, GPR141, SLC4A1AP, IAPP, RP11-266L9.1, NAA35, CTB-167G5.6, DYNC2LI1, SIM1, EIF3F, ZNF440,
PABPC1P11, VENTXP4, CEACAM19, CNDP1, KPNA6, RPS6P20, SRP72P2, CLBA1, ZNHIT3, B3GALNT2, FAM180B, AASDH, RP11-12A20.7, AGMAT, RP11-461G12.2, RPL10P3, SLC6A11, AARSD1, METTL17, PLA2G2C, CWC25, RP11-644F5.10, SLC8B1, DARS1, SLC1A6,
NPAP1, CTC-454I21.3, FTLP6, CMTM7, SYNGR1, NAA40, CLEC3A, CIBAR1P2, NAXD, DNASE1L3, BCAS3, P3H4, POMT2, INPP5F, MLXIPL, AC016739.2, CNOT4, ITGAD, FAM86B3P, PLIN5, ATG10, N4BP2, ZNF746, ZNF518B, EXOC1,
LRRC41, FGF5, PTGR1, MRPL47, DONSON, NIPBL, KLHL34, DHX8, FXR2, CNPY2, FOXL2NB, DIABLO, ASB6, FRMD4B, ANKRD13B, ADSS2, STRBP, RNF181, GSDMC, CYP27C1, NID2, GRB10, MTCO1P22, SEPSECS, MAP3K15,
NIPAL3, PRR14, CCBE1, RP11-382D8.5, SS18L1, ZNF91, SULT2B1, PRR13, PHAX, RP11-548H18.2, SCARA3, SERHL2, TMEM106A, CREB3L1, LDOC1, SOCS7, HOXB5, REXO2, RP11-151F5.2, LHFPL6, NDUFA3, ZNF665, CFL1, COQ10B, OTUD7B,
TIMM21, ZNF250, ARPIN-AP3S2, GGPS1, ADK, HS3ST3A1, RIMS2, OLA1P2, GMCL1, GTF2IRD1, CCNB3P1, TIMM29, CARM1LP, MTND2P12, RP11-574K11.31, DHRS7, FBXW10, STIL, NIFKP4, F3, TMEM179B, CLVS1, TIPE3, ZNF283, KBTBD6,
ZNF20, C1orf52, CLIP3, SV2C, WDR13, RP11-365F18.3, AXL, SLC35E2A, MSRB2, ZNF564, LRRFIP1P1, SNAPC1, ADARB1, AC005281.1, ZNF713, TF, SEPTIN7P2, ZNF324, SNU13, TRAPPC4, GPAA1P2, RP11-23E10.4, NSFL1C, NUDT2, BNIP3P28,
RPL32P3, CTD-2579N5.4, GADD45GIP1, AC005042.1, AC006499.9, AC008622.1, AC008641.1, AC011380.1, AC012363.1, AC015818.6, AC016734.1, AC018902.1, AC022210.1, AC026449.1, AC055866.1, AC063956.1, AC063956.2, AC069499.1, AC073130.2, AC104581.1, AC105009.1, AL049872.1, AL135842.1, AL138751.1, AL158839.1
